Organism: Candida albicans SC5314
Source: Gene Ontology annotations
Aspect: biological process
Evidence codes: IBA biological aspect of ancestor; IEA electronic annotation

Genes annotated directly (3):
- MRE11 (MRX complex nuclease subunit): acts upstream of or within, IEA | involved in, IBA
- RAD50 (MRX complex DNA-binding subunit): acts upstream of or within, IEA
- SPO11 (Spo11p): involved in, IBA

GO term: meiotic DNA double-strand break formation
The cell cycle process in which double-strand breaks are generated at defined hotspots throughout the genome during meiosis I. This results in the initiation of meiotic recombination.
Identifier: GO:0042138
Parent terms: is a DNA metabolic process; is a meiosis I cell cycle process
